Fam76b
Mus musculus, miEAA, miRTarBase mature

microRNAs (3):
- mmu-miR-15a-5p
- mmu-miR-24-3p
- mmu-miR-26a-5p
